Gene list: glutamate
Species: Homo sapiens
Database: Harmonizome dataset GeneRIF Biological Term Annotations
Set type: biological term
Association: gene-biological term associations from literature-supported statements describing functions of genes
Measurement: association by literature curation

Genes (171):
GRIK3, AP2M1, MITF, GSK3B, CFTR, MAPK8, SLC24A2, GLUL, APOE, TRAK2, FPGS, ABCB1, SLC17A8, WNT3A, GRIN1, TRAK1, PDGFB, CACNA2D1, IL6, CASP3, PICK1, SUMF1, GLUD2, CLCN5, GRIK4,
SNCA, CDKN2D, SYNGAP1, FLOT1, GRIA4, GSTP1, MAPK14, GAP43, GGCX, UNC13A, SLC22A7, GCLM, DAOA, RARB, FOLH1, BDKRB2, KCNJ5, KCNJ3, SLC22A13, SLC1A1, SOD1, BNIP3, BDKRB1, SLC32A1, KCNA3,
SYPL1, GRM1, NOS1, CAMK2B, CDK5R1, EEA1, CACNG2, SOD3, FTCD, CDKAL1, SERPINC1, GRM6, GRIA2, GRIP1, ADRB2, DLG1, P2RX7, NRG1, SLC29A1, IL1B, GLS, KCNJ12, RASSF1, HTT, JAK2,
SLC20A1, GRM8, LRRC7, SIRT3, DTNBP1, GNAO1, GRIN3A, POLR2MP1, MALT1, SERPIND1, P2RY12, GAL, SLC1A6, DRD1, DAO, GRIA3, GNAI1, PARP2, APP, SLC1A3, SLC1A2, NKX3-1, TNF, S100B, GRIN2A,
SLC7A11, NETO2, IVD, ACADS, GRIA1, SLC17A7, GCLC, FMR1, GRID2, SLC1A5, PIKFYVE, SIRT4, CBLC, GRM5, EGFR, SLC20A2, NEWENTRY, GABBR1, APOBEC3G, SLC17A6, GRIN2B, TRPM1, HOMER1, GAD1, SHANK2,
SLC25A13, MAPT, GRIK5, BDNF, SGK1, PRNP, CGNL1, TFRC, KCNJ6, RCE1, GAD2, AVPR2, GLUD1, GRM3, AKT1, PRKCB, CXCL8, GRM2, BCL2, PARP10, OPRL1, PTPN5, TAS1R3, POLR2M, DYNLL1,
SPARC, PIAS1, SLC28A3, IL10, TAS1R1, GABBR2, KCNK2, ABCC8, SLC6A3, GRIK2, ALDH7A1, TAMALIN, P2RY1, COMT, CSTB, CAMK2A, GRIK1, CCL2, ALDH2, GLS2, CDA
